Usher syndrome type 1G
Homo sapiens, GenCC gene-disease validity submissions

Identifier: MONDO:0011748

Genes (1):
- USH1G (USH1 protein network component sans): strong (autosomal recessive, Ambry Genetics); strong (autosomal recessive, Labcorp Genetics (formerly Invitae)) PMID:12588794 PMID:21044053; definitive (autosomal recessive, Laboratory for Molecular Medicine); definitive (autosomal recessive, G2P); 1 more
